# spine apparatus

Organism: Homo sapiens
Source: SynGO

Annotated genes (5):
- APLP2 (amyloid beta precursor like protein 2): PMID 28450540 (cultneuron, confocal, overexpression, antibody)
- OPRD1 (opioid receptor delta 1): PMID 11312309 (intacttissue, em, antibody)
- OPRM1 (opioid receptor mu 1): PMID 11312309 (intacttissue, em, antibody)
- PPFIA1 (PPFI scaffold protein A1): PMID 17419996 (cultneuron, confocal, antibody)
- SYNPO (synaptopodin): PMID 10701442 (intacttissue, em, antibody)

GO term: GO:0097444
